Relations of Homo sapiens PI4K2A in curated interaction databases, through Pathway Commons

PI4K2A interacts with ALDH1A1 (BioGRID) [PMID 35271311]; ALG12 (BioGRID) [PMID 33961781]; ANKRD13A (BioGRID) [PMID 33961781]; ANKRD13D (BioGRID) [PMID 33961781]; AP1S2 (BioGRID) [PMID 33961781]; APP (BioGRID) [PMID 21163940]; C9orf78 (BioGRID) [PMID 35241646]; CCNYL1 (BioGRID) [PMID 33961781]; CCR1 (BioGRID) [PMID 33961781]; CD63 (HPRD) [PMID 9006891]; CD7 (BioGRID) [PMID 12594831]; CDC42 (BioGRID) [PMID 31871319]; CES2 (BioGRID) [PMID 33961781]; CFTR (IntAct) [PMID 36012204]; CLDND1 (BioGRID) [PMID 33961781]; CLTB (BioGRID) [PMID 26344197]; CNOT1 (IntAct/BioGRID) [PMID 26496610]; ECM1 (BioGRID) [PMID 33961781]; ECSIT (BioGRID) [PMID 21163940]; FANCE (IntAct/BioGRID) [PMID 28514442]; FFAR1 (BioGRID) [PMID 33961781]; GABARAP (IntAct/BioGRID) [PMID 20562859, 33961781]; GABARAPL1 (BioGRID) [PMID 33961781]; GNAO1 (BioGRID) [PMID 33961781]; HAVCR1 (BioGRID) [PMID 29742433].
PI4K2A interacts with HMOX2 (BioGRID) [PMID 33961781]; HRAS (BioGRID) [PMID 30655611]; HSP90AA1 (BioGRID) [PMID 21330372]; IFITM1 (BioGRID) [PMID 34709727]; IRGC (IntAct/BioGRID) [PMID 28514442, 33961781]; ITCH (IntAct) [PMID 23146885]; KCNK3 (IntAct) [PMID 36012204]; KIF11 (BioGRID) [PMID 26344197]; KIF3A (IntAct/BioGRID) [PMID 28514442]; LAMP1 (BioGRID) [PMID 35271311]; LAMP2 (BioGRID) [PMID 34079125]; MARCHF2 (BioGRID) [PMID 32614325]; MBLAC2 (IntAct/BioGRID) [PMID 28514442, 33961781]; NOS3 (IntAct/BioGRID) [PMID 21163940]; NPC1 (BioGRID) [PMID 33144569]; OGT (BioGRID) [PMID 32994395]; P2RX1 (IntAct/BioGRID) [PMID 28514442]; PACC1 (IntAct/BioGRID) [PMID 28514442, 33961781]; PHF8 (IntAct/BioGRID) [PMID 26496610]; PIGA (BioGRID) [PMID 33961781]; PRKN (BioGRID) [PMID 35256949]; PVR (IntAct/BioGRID) [PMID 28514442, 33961781]; RAB7A (BioGRID) [PMID 34432599]; RAB9A (BioGRID) [PMID 33961781, 34079125]; RAC1 (BioGRID) [PMID 31871319].
PI4K2A interacts with RAC3 (BioGRID) [PMID 31871319]; RAD23A (IntAct/BioGRID) [PMID 21163940]; RHBDD1 (BioGRID) [PMID 33961781]; RHOB (BioGRID) [PMID 31871319]; RHOC (BioGRID) [PMID 31871319]; RHOQ (BioGRID) [PMID 31871319]; RHOU (BioGRID) [PMID 31871319]; RNF13 (BioGRID) [PMID 33961781]; SLC22A4 (BioGRID) [PMID 33961781]; SLC31A1 (BioGRID) [PMID 33961781]; TGFA (BioGRID) [PMID 33961781]; TMEM192 (BioGRID) [PMID 33545068]; TMEM231 (IntAct/BioGRID) [PMID 26186194, 28514442, 33961781]; TNFRSF10A (IntAct/BioGRID) [PMID 28514442]; TPCN2 (IntAct/BioGRID) [PMID 28514442]; TRIM67 (BioGRID) [PMID 36215168]; TSPAN3 (IntAct/BioGRID) [PMID 26186194, 28514442, 33961781]; TXNRD2 (BioGRID) [PMID 33961781]; VAMP3 (BioGRID) [PMID 33961781]; WWP1 (BioGRID) [PMID 29635000].
PI4K2A is in a complex with AP3B1 (CORUM) [PMID 23676666]; ARHGEF1 (CORUM) [PMID 23676666]; ARHGEF2 (CORUM) [PMID 23676666]; BLOC1S6 (CORUM) [PMID 23676666]; CAPZA1 (CORUM) [PMID 23676666]; CAPZB (CORUM) [PMID 23676666]; CLTC (CORUM) [PMID 23676666]; DNM2 (CORUM) [PMID 23676666]; DOCK7 (CORUM) [PMID 23676666]; DVL1 (CORUM) [PMID 19561074]; FKBP15 (CORUM) [PMID 23676666]; NEDD4 (CORUM) [PMID 23676666]; PIP5K1B (CORUM) [PMID 19561074]; PRDX1 (CORUM) [PMID 23676666]; WASHC2A (CORUM) [PMID 23676666]; WASHC4 (CORUM) [PMID 23676666]; WASHC5 (CORUM) [PMID 23676666].